GO term: interleukin-6 receptor complex
Species: Mus musculus
Database: Gene Ontology annotations
Description: A hexameric protein complex consisting of two molecules each of interleukin-6, interleukin-6 receptor alpha chain, and gp-130.
Identifier: GO:0005896
Synonyms: IL-6 receptor complex
Parent terms: is a plasma membrane signaling receptor complex
Aspect: cellular component
Evidence codes: IDA direct assay; IEA electronic annotation; ISO sequence orthology

Genes annotated directly (3):
- Il6 (interleukin 6): part of, IDA PMID:27893700; ISO
- Il6ra (interleukin 6 receptor, alpha): part of, IDA PMID:27893700; ISO
- Il6st (interleukin 6 signal transducer): part of, IEA; ISO
